pseudouridine synthase activity
Homo sapiens, Harmonizome dataset GO Molecular Function Annotations

Catalysis of the reaction: RNA uridine = RNA pseudouridine. Conversion of uridine in an RNA molecule to pseudouridine by rotation of the C1'-N-1 glycosidic bond of uridine in RNA to a C1'-C5. (Gene Ontology, GO_0009982)

Link: http://amigo.geneontology.org/amigo/term/GO:0009982
Set type: molecular function
Association: gene-molecular function associations from curated gene annotations
Measurement: association by literature curation

Genes (13):
- PUS10 (pseudouridine synthase 10)
- TRUB2 (TruB pseudouridine synthase family member 2)
- PUS1 (pseudouridine synthase 1)
- PUS7L (pseudouridine synthase 7 like)
- TRUB1 (TruB pseudouridine synthase family member 1)
- DKC1 (dyskerin pseudouridine synthase 1)
- PUSL1 (pseudouridine synthase like 1)
- PUS3 (pseudouridine synthase 3)
- RPUSD2 (RNA pseudouridine synthase domain containing 2)
- RPUSD4 (RNA pseudouridine synthase D4)
- RPUSD3 (RNA pseudouridine synthase D3)
- PUS7 (pseudouridine synthase 7)
- RPUSD1 (RNA pseudouridine synthase domain containing 1)
